Organism: Mus musculus
Source: Mouse Genome Informatics, Mammalian Phenotype annotations of single-gene genotypes

Genes whose perturbation gives this phenotype (20):
- Ambra1 (autophagy/beclin 1 regulator 1): Ambra1<Gt(pGT1.8geo)1Fcec>/Ambra1<Gt(pGT1.8geo)1Fcec> PMID:17589504
- Cited2 (Cbp/p300-interacting transactivator, with Glu/Asp-rich carboxy-terminal domain, 2): Cited2<tm1Jpmb>/Cited2<tm1Jpmb> PMID:11823447
- Disp1 (dispatched RND transporter family member 1): Disp1<tm1Pab>/Disp1<tm1Pab> PMID:12372301
- Fgf8 (fibroblast growth factor 8): Fgf8<tm1Jyhl>/Fgf8<tm1Jyhl> PMID:17507393
- Fgfr1 (fibroblast growth factor receptor 1): Fgfr1<tm6Jrt>/Fgfr1<tm6Jrt> PMID:9694798
- Gpr161 (G protein-coupled receptor 161): Gpr161<vl>/Gpr161<vl> PMID:1731393
- Hif1a (hypoxia inducible factor 1, alpha subunit): Hif1a<tm1Rsjo>/Hif1a<tm1Rsjo> PMID:9606183; Hif1a<tm2Rsjo>/Hif1a<tm2Rsjo> PMID:9606183
- Jarid2 (jumonji and AT-rich interaction domain containing 2): Jarid2<jumonji>/Jarid2<jumonji> PMID:7758946
- Mesp1 (mesoderm posterior 1): Mesp1<tm3Ysa>/Mesp1<tm3Ysa> PMID:9739106
- Mixl1 (Mix paired-like homeobox): Mixl1<tm1.1Robb>/Mixl1<tm1.1Robb> PMID:12117810
- Nodal (nodal growth differentiation factor): Nodal<tm1Mku>/Nodal<tm1.1Mku> PMID:11311163
- Pkn2 (protein kinase N2): Pkn2<tm1a(KOMP)Wtsi>/Pkn2<tm1a(KOMP)Wtsi> PMID:26774483
- Poglut1 (protein O-glucosyltransferase 1): Poglut1<Gt(IST10323G11)Tigm>/Poglut1<Gt(IST10323G11)Tigm> PMID:21490058
- Smo (smoothened, frizzled class receptor): Smo<tm1.1Pab>/Smo<tm1.1Pab> PMID:12372301
- Stk11 (serine/threonine kinase 11): Stk11<tm1Tpm>/Stk11<tm1Tpm> PMID:11509733; Stk11<tm2.1Tpm>/Stk11<tm2.1Tpm> PMID:11509733
- T (brachyury, T-box transcription factor T): T<c>/T<c> PMID:5906493
- Tcf7l1 (transcription factor 7 like 1 (T cell specific, HMG box)): Tcf7l1<tm2Efu>/Tcf7l1<tm2Efu> PMID:14668413
- Tcof1 (treacle ribosome biogenesis factor 1): Tcof1<tm1Mjd>/Tcof1<+> PMID:10888597
- Vcl (vinculin): Vcl<tm1Eda>/Vcl<tm1Eda> PMID:9486805
- Zic2 (zinc finger protein of the cerebellum 2): Zic2<tm1Jaru>/Zic2<tm1Jaru> PMID:10677508

Further genes annotated to more specific terms (9):
- Bcl10 (B cell leukemia/lymphoma 10)
- Csnk2a1 (casein kinase 2, alpha 1 polypeptide)
- Grhl2 (grainyhead like transcription factor 2)
- Hectd1 (HECT domain E3 ubiquitin protein ligase 1)
- Lmo4 (LIM domain only 4)
- Pax3 (paired box 3)
- Por (cytochrome p450 oxidoreductase)
- Smarcc1 (SWI/SNF related BAF chromatin remodeling complex subunit C1)
- Tfap2a (transcription factor AP-2, alpha)

Phenotype: abnormal neural fold formation
any anomaly in the process by which the edges of the neural plate thicken and move up to form a U-shaped structure called the neural groove
Identifier: MP:0004837
Synonyms: abnormal neural groove formation
Parent terms: is a abnormal neural fold morphology
Child terms with annotated genes: abnormal neural fold elevation formation (10)
